Organism: Homo sapiens
Source: Harmonizome dataset DISEASES Curated Gene-Disease Association Evidence Scores
Set type: disease
Association: gene-disease associations by integrating evidence from manual literature curation
Measurement: association by literature curation

Genes (22):
ABCB7 AFG3L2 ATN1 ATXN1 ATXN2 ATXN3 ATXN7 BEAN1 CACNA1A DAGLA EEF2 FXN ITPR1 KCNC3 KCND3 PPP2R2B PRKCG TBP TGM6 TPP1 TTBK2 TWNK

Gene list: spinocerebellar degeneration
